Joint dislocation
Homo sapiens, Human Phenotype Ontology gene annotations

Displacement or malalignment of joints.

Identifier: HP:0001373
Synonyms: Joint dislocations
Parent terms: is a Abnormal joint morphology
Child terms with annotated genes: Large joint dislocations (3); Phalangeal dislocation (7); Multiple joint dislocation (12); Upper extremity joint dislocation (94); Lower extremity joint dislocation (329); Recurrent joint dislocation (16)
Further genes annotated only to more specific terms: 329

Genes with this phenotype in their diseases (76):
- AARS1 (alanyl-tRNA synthetase 1): Trichothiodystrophy (ORPHA:33364, occasional)
- ADAMTS2 (ADAM metallopeptidase with thrombospondin type 1 motif 2): Dermatosparaxis Ehlers-Danlos syndrome (ORPHA:1901, very frequent)
- ADAMTSL2 (ADAMTS like 2): Dermatosparaxis Ehlers-Danlos syndrome (ORPHA:1901, very frequent)
- AEBP1 (AE binding protein 1): Classical-like Ehlers-Danlos syndrome type 2 (ORPHA:536532, very frequent)
- ANKH (ANKH inorganic pyrophosphate transport regulator): Familial calcium pyrophosphate deposition (ORPHA:1416, occasional)
- ASXL1 (ASXL transcriptional regulator 1): Bohring-Opitz syndrome (ORPHA:97297, occasional); Bohring-Opitz syndrome (OMIM:605039)
- ATAD1 (ATPase family AAA domain containing 1): Hereditary hyperekplexia (ORPHA:3197, occasional)
- B4GALT7 (beta-1,4-galactosyltransferase 7): Ehlers-Danlos syndrome, spondylodysplastic type, 1 (OMIM:130070)
- BGN (biglycan): Meester-Loeys syndrome (OMIM:300989, 3/7)
- C1R (complement C1r): Ehlers-Danlos syndrome, periodontal type 1 (OMIM:130080, 2/25); Periodontal Ehlers-Danlos syndrome (ORPHA:75392, occasional)
- C1S (complement C1s): Ehlers-Danlos syndrome, periodontal type 2 (OMIM:617174, 43/53); Periodontal Ehlers-Danlos syndrome (ORPHA:75392, occasional)
- CANT1 (calcium activated nucleotidase 1): Desbuquois dysplasia 1 (OMIM:251450)
- CARS1 (cysteinyl-tRNA synthetase 1): Trichothiodystrophy (ORPHA:33364, occasional)
- CD96 (CD96 molecule): C syndrome (ORPHA:1308, frequent)
- CHRNA1 (cholinergic receptor nicotinic alpha 1 subunit): lethal multiple pterygium syndrome (OMIM:253290)
- CHRND (cholinergic receptor nicotinic delta subunit): lethal multiple pterygium syndrome (OMIM:253290)
- CHRNG (cholinergic receptor nicotinic gamma subunit): lethal multiple pterygium syndrome (OMIM:253290)
- CHST14 (carbohydrate sulfotransferase 14): Ehlers-Danlos syndrome, musculocontractural type 1 (OMIM:601776, 4/6)
- CHST3 (carbohydrate sulfotransferase 3): spondyloepiphyseal dysplasia with congenital joint dislocations (OMIM:143095)
- CLCN7 (Cl-/H+ antiporter 7): Albers-Schönberg osteopetrosis (ORPHA:53, very frequent)
- COL1A1 (collagen type I alpha 1 chain): Classical Ehlers-Danlos syndrome (ORPHA:287, frequent)
- COL1A2 (collagen type I alpha 2 chain): Cardiac-valvular Ehlers-Danlos syndrome (ORPHA:230851, frequent); combined osteogenesis imperfecta and Ehlers-Danlos syndrome 2 (OMIM:619120, 2/5)
- COL2A1 (collagen type II alpha 1 chain): Legg-Calvé-Perthes disease (ORPHA:2380, very frequent); Dysspondyloenchondromatosis (ORPHA:85198, very frequent)
- COL3A1 (collagen type III alpha 1 chain): Vascular Ehlers-Danlos syndrome (ORPHA:286, occasional)
- COL5A1 (collagen type V alpha 1 chain): Ehlers-Danlos syndrome, classic type, 1 (OMIM:130000); Classical Ehlers-Danlos syndrome (ORPHA:287, frequent)
- COL5A2 (collagen type V alpha 2 chain): Classical Ehlers-Danlos syndrome (ORPHA:287, frequent)
- CSGALNACT1 (chondroitin sulfate N-acetylgalactosaminyltransferase 1): skeletal dysplasia, mild, with joint laxity and advanced bone age (OMIM:618870, 1/2)
- CUL7 (cullin 7): 3M syndrome 1 (OMIM:273750)
- DBR1 (debranching RNA lariats 1): Trichothiodystrophy (ORPHA:33364, occasional)
- DNASE1L3 (deoxyribonuclease 1L3): Hypocomplementemic urticarial vasculitis (ORPHA:36412, occasional)
- ERCC2 (ERCC excision repair 2, TFIIH core complex helicase subunit): Trichothiodystrophy (ORPHA:33364, occasional)
- ERCC3 (ERCC excision repair 3, TFIIH core complex helicase subunit): Trichothiodystrophy (ORPHA:33364, occasional)
- EXT1 (exostosin glycosyltransferase 1): Trichorhinophalangeal syndrome type 2 (ORPHA:502, frequent)
- FBXL3 (F-box and leucine rich repeat protein 3): intellectual disability, short stature, facial anomalies, and joint dislocations (OMIM:606220, 2/8)
- FLNB (filamin B): Atelosteogenesis type I (ORPHA:1190, occasional)
- GCDH (glutaryl-CoA dehydrogenase): Glutaryl-CoA dehydrogenase deficiency (ORPHA:25, occasional)
- GLRA1 (glycine receptor alpha 1): Hereditary hyperekplexia (ORPHA:3197, occasional)
- GLRB (glycine receptor beta): Hereditary hyperekplexia (ORPHA:3197, occasional)
- GPHN (gephyrin): Hereditary hyperekplexia (ORPHA:3197, occasional)
- GTF2E2 (general transcription factor IIE subunit 2): Trichothiodystrophy (ORPHA:33364, occasional)
- GTF2H5 (general transcription factor IIH subunit 5): Trichothiodystrophy (ORPHA:33364, occasional)
- HGD (homogentisate 1,2-dioxygenase): Alkaptonuria (ORPHA:56, very frequent)
- IPO8 (importin 8): Loeys-Dietz syndrome (ORPHA:60030, occasional)
- KDM6A (lysine demethylase 6A): Kabuki syndrome (ORPHA:2322, frequent); Kabuki syndrome 1 (OMIM:147920, 13/40)
- KMT2D (lysine methyltransferase 2D): Kabuki syndrome (ORPHA:2322, frequent); Kabuki syndrome 1 (OMIM:147920, 13/40)
- LBR (lamin B receptor): regressive spondylometaphyseal dysplasia (OMIM:618019, 1/2)
- MPLKIP (M-phase specific PLK1 interacting protein): Trichothiodystrophy (ORPHA:33364, occasional)
- MYH3 (myosin heavy chain 3): Freeman-Sheldon syndrome (OMIM:193700, 3/26)
- NAE1 (NEDD8 activating enzyme E1 subunit 1): neurodevelopmental disorder with dysmorphic facies and ischiopubic hypoplasia (OMIM:620210, 2/4)
- NLRP3 (NLR family pyrin domain containing 3): CINCA syndrome (ORPHA:1451, frequent)
- PDE4D (phosphodiesterase 4D): Acrodysostosis (ORPHA:950, frequent)
- PLOD1 (procollagen-lysine,2-oxoglutarate 5-dioxygenase 1): Ehlers-Danlos syndrome, kyphoscoliotic type 1 (OMIM:225400); Kyphoscoliotic Ehlers-Danlos syndrome due to lysyl hydroxylase 1 deficiency (ORPHA:1900, frequent)
- PRDM5 (PR/SET domain 5): Brittle cornea syndrome (ORPHA:90354, occasional)
- PRKAR1A (protein kinase cAMP-dependent type I regulatory subunit alpha): Acrodysostosis (ORPHA:950, frequent)
- RAD21 (RAD21 cohesin complex component): Trichorhinophalangeal syndrome type 2 (ORPHA:502, frequent)
- RECQL4 (RecQ like helicase 4): Rothmund-Thomson syndrome type 2 (ORPHA:221016, occasional); rapadilino syndrome (OMIM:266280, 8/14)
- RNF113A (ring finger protein 113A): Trichothiodystrophy (ORPHA:33364, occasional)
- SLC26A2 (solute carrier family 26 member 2): Diastrophic dysplasia (ORPHA:628, frequent)
- SLC6A5 (solute carrier family 6 member 5): Hereditary hyperekplexia (ORPHA:3197, occasional)
- SMAD2 (SMAD family member 2): Loeys-Dietz syndrome (ORPHA:60030, occasional)
- SMAD3 (SMAD family member 3): Loeys-Dietz syndrome (ORPHA:60030, occasional)
- SMARCA2 (SWI/SNF related BAF chromatin remodeling complex subunit ATPase 2): Nicolaides-Baraitser syndrome (ORPHA:3051, very frequent)
- SSR4 (signal sequence receptor subunit 4): SSR4-CDG (ORPHA:370927, occasional); SSR4-congenital disorder of glycosylation (OMIM:300934)
- TARS1 (threonyl-tRNA synthetase 1): Trichothiodystrophy (ORPHA:33364, occasional)
- TCTN3 (tectonic family member 3): Orofaciodigital syndrome type 4 (ORPHA:2753, very frequent)
- TGDS (TDP-glucose 4,6-dehydratase): Catel-Manzke syndrome (OMIM:616145)
- TGFB2 (transforming growth factor beta 2): Loeys-Dietz syndrome (ORPHA:60030, occasional)
- TGFB3 (transforming growth factor beta 3): Loeys-Dietz syndrome (ORPHA:60030, occasional)
- TGFBR1 (transforming growth factor beta receptor 1): Loeys-Dietz syndrome (ORPHA:60030, occasional)
- TGFBR2 (transforming growth factor beta receptor 2): Loeys-Dietz syndrome (ORPHA:60030, occasional)
- TNFRSF11B (TNF receptor superfamily member 11b): Familial calcium pyrophosphate deposition (ORPHA:1416, occasional)
- TRPS1 (transcriptional repressor GATA binding 1): Trichorhinophalangeal syndrome type 2 (ORPHA:502, frequent)
- VDR (vitamin D receptor): Hypocalcemic vitamin D-resistant rickets (ORPHA:93160, very frequent)
- XYLT1 (xylosyltransferase 1): XYLT1-CDG (ORPHA:370930, frequent)
- ZFX (zinc finger protein X-linked): intellectual developmental disorder, X-linked, syndromic 37 (OMIM:301118, 1/18)
- ZNF469 (zinc finger protein 469): Brittle cornea syndrome (ORPHA:90354, occasional)

Genes in whose patients this phenotype was looked for and not seen (1):
- EMILIN1 (elastin microfibril interfacer 1): arterial tortuosity-bone fragility syndrome (OMIM:620908, 0/6)
